Organism: Mus musculus
Source: Mouse Genome Informatics, Mammalian Phenotype annotations of single-gene genotypes

Genes whose perturbation gives this phenotype (12):
- Gnai2 (G protein subunit alpha i2): Gnai2<tm1Lbi>/Gnai2<tm1Lbi> PMID:8613481
- Stat1 (signal transducer and activator of transcription 1): Stat1<tm1Rds>/Stat1<tm1Rds> PMID:20386712
- Ptgs2 (prostaglandin-endoperoxide synthase 2): Ptgs2<tm1Unc>/Ptgs2<tm1Unc> PMID:8521477; Ptgs2<tm1Jed>/Ptgs2<tm1Jed> PMID:17110378; Ptgs2<tm2.1(Ptgs1)Fun>/Ptgs2<tm2.1(Ptgs1)Fun> PMID:17110378; 1 more
- Cebpe (CCAAT/enhancer binding protein epsilon): Cebpe<tm1Kgx>/Cebpe<tm1Kgx> PMID:9371821
- Lyn (Lyn proto-oncogene, Src family tyrosine kinase): Lyn<mld4>/Lyn<mld4> PMID:19201855; Lyn<tm1Ard>/Lyn<tm1Ard> PMID:19201855
- Ifng (interferon gamma): Ifng<tm1Yiw>/Ifng<tm1Yiw> PMID:9765476
- Gucy1b1 (guanylate cyclase 1, soluble, beta 1): Gucy1b1<tm1.1Frb>/Gucy1b1<tm1.1Frb> PMID:17452643
- Lgals3 (lectin, galactose binding, soluble 3): Lgals3<tm1Ftl>/Lgals3<tm1Ftl> PMID:10702423
- Cd44 (CD44 antigen): Cd44<tm1Mak>/Cd44<tm1Mak> PMID:19901064
- Nfkb1 (nuclear factor of kappa light polypeptide gene enhancer in B cells 1, p105): Nfkb1<tm1Bal>/Nfkb1<tm1Bal> PMID:11160181
- Cftr (CF transmembrane conductance regulator): Cftr<tm1Cam>/Cftr<tm1Cam> PMID:7685652; Cftr<tm1Unc>/Cftr<tm1Unc> PMID:1380723; Cftr<tm2Cam>/Cftr<tm2Cam> PMID:7545494; 2 more
- St6gal1 (beta galactoside alpha 2,6 sialyltransferase 1): St6gal1<tm1Jxm>/St6gal1<tm1Jxm> PMID:16849643; St6gal1<tm1Jlau>/St6gal1<tm1Jlau> PMID:16849643

Phenotype: peritoneal inflammation
local accumulation of fluid, plasma proteins, and leukocytes in the membrane that lines the abdominal cavity and covers most of the viscera
Identifier: MP:0003303
Synonyms: peritoneum inflammation
Parent terms: is a abnormal digestive system physiology; is a increased inflammatory response
